GO term: septin cytoskeleton
Species: Canis lupus familiaris
Database: Gene Ontology annotations
Description: The part of the cytoskeleton (the internal framework of a cell) composed of septins and associated proteins. Includes septin cytoskeleton-associated complexes.
Identifier: GO:0032156
Parent terms: is a cytoskeleton
Child terms with annotated genes: septin ring (6); septin complex (13)
Aspect: cellular component
Evidence codes: IEA electronic annotation

Genes annotated directly (2):
- MAPK6 (mitogen-activated protein kinase 6): located in, IEA
- MAPKAPK5 (MAPK activated protein kinase 5): located in, IEA

Further genes annotated to more specific terms (13):
- LOC119868838 (septin-2)
- SEPTIN1 (septin 1)
- SEPTIN10 (septin 10)
- SEPTIN11 (septin 11)
- SEPTIN12 (septin 12)
- SEPTIN14 (septin 14)
- SEPTIN3 (septin 3)
- SEPTIN4 (septin 4)
- SEPTIN5 (septin 5)
- SEPTIN6 (septin 6)
- SEPTIN7 (septin 7)
- SEPTIN8 (septin 8)
- SEPTIN9 (septin 9)
